cataract 20 multiple types
Rattus norvegicus, Rat Genome Database disease ontology annotations

A cataract that has material basis in heterozygous mutation in the CRYGS gene on chromosome 3q27.

Identifier: DOID:0110240
Synonyms: CTRCT20
Parent terms: is a autosomal dominant disease; is a cataract
Evidence codes: ISO sequence orthology; ISS sequence or structural similarity

Genes annotated directly (2):
- Crygs (crystallin, gamma S): ISO from OMIM; ISO from ClinVar PMID:16141006; ISS from MouseDO
- Gfer (growth factor, augmenter of liver regeneration): ISO from ClinVar PMID:28492532
